# abnormal pulmonary pressure

Organism: Mus musculus (genes given as human orthologs)
Source: Harmonizome dataset MPO Gene-Phenotype Associations
Set type: phenotype
Association: gene-phenotype associations from phenotyping studies of knockout mice
Measurement: association by various assays depending on phenotype

altered tension of the blood within the pulmonary arteries (Mammalian Phenotype Ontology, MP_0003547)

Genes (10):
- VIP (vasoactive intestinal peptide)
- BMPR2 (bone morphogenetic protein receptor type 2)
- VEGFB (vascular endothelial growth factor B)
- ADORA2A (adenosine A2a receptor)
- VHL (von Hippel-Lindau tumor suppressor)
- NOS3 (nitric oxide synthase 3)
- LMNA (lamin A/C)
- NPPA (natriuretic peptide A)
- NOL3 (nucleolar protein 3)
- CAV1 (caveolin 1)

Link: http://www.informatics.jax.org/searches/Phat.cgi?id=MP:0003547
